1,4-alpha-oligoglucan phosphorylase activity
Rattus norvegicus, Gene Ontology annotations

Catalysis of the reaction: 1,4-alpha-D-glucosyl(n) + phosphate = 1,4-alpha-D-glucosyl(n-1) + alpha-D-glucose 1-phosphate.

Identifier: GO:0004645
Parent terms: is a hexosyltransferase activity
Child terms with annotated genes: glycogen phosphorylase activity (3)
Aspect: molecular function
Evidence codes: IEA electronic annotation; ISO sequence orthology; ISS sequence or structural similarity

Genes annotated directly (4):
- Tymp (thymidine phosphorylase): enables, IEA
- Pygb (glycogen phosphorylase B): enables, IEA; ISO
- Pygm (glycogen phosphorylase, muscle associated): enables, IEA; ISS; ISO
- Pygl (glycogen phosphorylase L): enables, IEA; ISS; ISO
